GUCA2A (Homo sapiens): relations recorded in curated interaction databases

GUCA2A interacts with ASPH (IntAct/BioGRID) [PMID 32296183]; FFAR2 (IntAct/BioGRID) [PMID 32296183]; GJA8 (IntAct/BioGRID) [PMID 32296183]; GOLM1 (IntAct/BioGRID) [PMID 32296183]; GUCY2C (HPRD) [PMID 10601865]; NEMP1 (IntAct/BioGRID) [PMID 32296183]; SGTA (IntAct/BioGRID) [PMID 32296183]; SLC34A2 (IntAct/BioGRID) [PMID 32296183]; TMEM179B (IntAct/BioGRID) [PMID 32296183]; TMEM237 (IntAct/BioGRID) [PMID 32296183]; TMEM31 (BioGRID) [PMID 32296183]; TMEM86B (IntAct/BioGRID) [PMID 32296183]; TRAM1 (IntAct/BioGRID) [PMID 32296183]; UBQLN1 (IntAct/BioGRID) [PMID 32296183]; UBQLN2 (IntAct/BioGRID) [PMID 32296183].